microRNA set: T-helper 1 cell lineage commitment (GO:0002296)
Species: Mus musculus
Database: miEAA, GO Annotations indirect mature

microRNAs (12):
mmu-miR-1199-5p mmu-miR-15a-5p mmu-miR-188-5p mmu-miR-23a-3p mmu-miR-29a-3p mmu-miR-29b-3p mmu-miR-3069-3p mmu-miR-3093-3p mmu-miR-3095-3p mmu-miR-370-3p mmu-miR-666-3p mmu-miR-99b-5p
